phospholipid transfer activity
Rattus norvegicus, Gene Ontology annotations

Removes a phospholipid from a membrane or a monolayer lipid particle, transports it through the aqueous phase while protected in a hydrophobic pocket, and brings it to an acceptor membrane or lipid particle.

Identifier: GO:0120014
Synonyms: phospholipid carrier activity
Parent terms: is a lipid transfer activity
Child terms with annotated genes: phosphatidylcholine transfer activity (8); sphingomyelin transfer activity (3); phosphatidylglycerol transfer activity (3); phosphatidylserine transfer activity (7); phosphatidylinositol-4-phosphate-cholesterol exchange activity (1); ceramide 1-phosphate transfer activity (6); phosphatidylethanolamine transfer activity (3); phosphatidic acid transfer activity (5)
Aspect: molecular function
Evidence codes: IBA biological aspect of ancestor; IEA electronic annotation; ISO sequence orthology; ISS sequence or structural similarity

Genes annotated directly (6):
- Esyt1 (extended synaptotagmin 1): enables, ISS; ISO
- Pitpnb (phosphatidylinositol transfer protein, beta): enables, ISO
- Pitpnm1 (phosphatidylinositol transfer protein, membrane-associated 1): enables, ISO
- Vps13a (vacuolar protein sorting 13 homolog A): enables, IBA
- Vps13c (vacuolar protein sorting 13 homolog C): enables, IBA
- Vps13d (vacuolar protein sorting 13 homolog D): enables, IBA

Genes annotated directly: enables, IEA; ISO (6):
- Vat1 (vesicle amine transport 1)
- Abca7 (ATP binding cassette subfamily A member 7)
- Mttp (microsomal triglyceride transfer protein)
- Pltp (phospholipid transfer protein)
- Pitpnc1 (phosphatidylinositol transfer protein, cytoplasmic 1)
- Abca1 (ATP binding cassette subfamily A member 1)

Further genes annotated to more specific terms (22):
- Cptp (ceramide-1-phosphate transfer protein)
- Osbpl9 (oxysterol binding protein-like 9)
- Prelid3b (PRELI domain containing 3B)
- Stard7 (StAR-related lipid transfer domain containing 7)
- Osbp (oxysterol binding protein)
- Osbpl6 (oxysterol binding protein-like 6)
- Triap1 (TP53 regulated inhibitor of apoptosis 1)
- Scp2 (sterol carrier protein 2)
- Prelid3a (PRELI domain containing 3A)
- Pitpna (phosphatidylinositol transfer protein, alpha)
- Gltpd2 (glycolipid transfer protein domain containing 2)
- Gltp (glycolipid transfer protein)
- Nme4 (NME/NM23 nucleoside diphosphate kinase 4)
- Osbpl10 (oxysterol binding protein-like 10)
- ENSRNOG00000064148
- Osbpl11 (oxysterol binding protein-like 11)
- Abca3 (ATP binding cassette subfamily A member 3)
- Osbpl5 (oxysterol binding protein-like 5)
- Osbpl8 (oxysterol binding protein-like 8)
- Rab11fip3 (RAB11 family interacting protein 3)
- Plekha8 (pleckstrin homology domain containing A8)
- Tmem63b (transmembrane protein 63B)
